Phenotype: abnormal ovary size
Species: Mus musculus
Database: Mouse Genome Informatics, Mammalian Phenotype annotations of single-gene genotypes
Description: anomaly in the average size of the female reproductive gland containing the germ cells
Identifier: MP:0004853
Parent terms: is a abnormal ovary morphology
Child terms with annotated genes: small ovary (175); enlarged ovary (50); abnormal ovary weight (50)

Genes whose perturbation gives this phenotype (2):
- jg (jagged tail): jg/jg
- Ebf2 (early B cell factor 2): Ebf2<tm1Ggc>/Ebf2<tm1Ggc> PMID:12466206

Further genes annotated to more specific terms (222):
1700028K03Rik, Acox1, Acsl4, Ahr, Alas1, Amh, Ankrd31, Apc, Aqp4, Asah1, Aspm, at, Atm, Atp11b, Atr, Bmi1, bpck, Brca2, Btg1, Cbfa2t2, Cbx2, Cdh5, Cdk2, Cdk4, Cdkn1b,
Cep250, Cftr, Cga, Chic2, Chst8, Clpp, Cnot7, Cpeb3, Crabp1, Csf2, Cyp27b1, Dazap1, Dazl, Ddx20, Dele1, Disp3, Dmc1, Dnd1, Drd2, E330023G01Rik, Edn2, Efcab5, Elavl2, Entr1, Ewsr1,
Exo1, Ezhip, Faap100, Faap20, Fanca, Fancc, Fancd2, Fancf, Fancg, Fancl, Fat3, Figla, Fmo3, Fmr1, Foxc1, Foxl2, Foxn1, Foxo3, Foxr1, Fsd2, Fshb, Fshr, Fzd1, Gadd45g, Galp,
Gata4, Gdf9, Ggt1, Gja1, Gmnc, Gna15, Gnpat, Gnptab, Gnrh1, Gnrhr, Helq, Hfm1, Hmga2, Hsd17b1, Inha, Inhba, Irs2, Kash5, Kif18a, Kiss1, Kiss1r, Kit, Kitl, Kl, Lamtor1,
Lfng, Lhb, Lhcgr, Lhx8, Lin28a, Lipc, Mad2l2, Maf, Mark2, Mcm8, Mcm9, Mcmdc2, Mcph1, Meiob, Meioc, Men1, Midn, Mir505, Mirc33, Mirc5, Mlh1, Mllt10, Morc2a, Morc2b, Msh4,
Msh5, Mst1r, Nanos3, Nhlh2, Nnmt, Nobox, Nol3, Nos1, Nos3, Notum, Npc1, Npr2, Nr1h3, Nr2c2, Nr5a1, Nsmf, Ntmt1, Or1e1c, Otx1, Pappa, Pcyt1b, Pdss1, Pja1, Postn, Prdm9,
Prokr2, Prop1, Ptgs2, Pth2, Ptpn6, Rab39b, Rad21l, Rad50, Ranbp9, Rec8, repro14, repro36, repro46, Rfwd3, Rnf135, Safb, seb, Sgpl1, Sh2b1, Shank1, Sirt1, Six6, Slitrk2, Sod1, Sohlh1,
Sohlh2, Sox17, Sox3, Spata22, Spata46, Spdya, Spo11, Spred3, Spz1, Star, Stk35, Sun1, Swsap1, Syce1, Syce2, Syce3, Sycp1, Tac2, Taf4b, Tbl1xr1, Tbpl2, Terb2, Tet1, Tex12, Thoc6,
Tial1, Tiparp, Tmco1, Tph2, Trip13, Ubb, Ube3a, Uchl1, Vgf, Wdr11, Wrn, Wt1, Wwox, Xpo5, Ybx2, Ythdc2, Zcchc8, Zfp296, Zglp1, Zmynd11, Zp3, Zswim7
